Organism: Mus musculus
Source: Alliance of Genome Resources disease annotations
Evidence codes: IEA electronic annotation; TAS traceable author statement

Associated genes (3):
- Atp1a2 (ATPase, Na+/K+ transporting, alpha 2 polypeptide): implicated via orthology, IEA based on ATP1A2 (Hsa)
- Kcnq2 (potassium voltage-gated channel, subfamily Q, member 2): implicated, TAS (Kcnq2<tm1.1Naas>) PMID:18483067; TAS (Kcnq2<tm1Hsa>) PMID:10854243 | implicated via orthology, IEA based on KCNQ2 (Hsa)
- Kcnq3 (potassium voltage-gated channel, subfamily Q, member 3): implicated, TAS (Kcnq3<tm1.1Naas>) PMID:18483067 | implicated via orthology, IEA based on KCNQ3 (Hsa)

Disease: benign neonatal seizures
A neonatal period electroclinical syndrome that is characterized by tonic-clonic seizures in newborns occurring within the first seven days of life and ceasing within the first 15 weeks of life and has material basis in autosomal dominant inheritance of voltage-gated potassium channels or a chromosomal inversion.
Identifier: DOID:14264
Synonyms: benign neonatal convulsion; benign neonatal convulsions; Benign Neonatal Epilepsies; benign neonatal epilepsy; Benign Neonatal-Infantile Epilepsies; Benign Neonatal-Infantile Epilepsy
Parent terms: is a neonatal period electroclinical syndrome; is a Infant, Newborn, Diseases
